CCNI
Homo sapiens, miEAA, NPInter mature

microRNAs (50):
hsa-miR-25-3p, hsa-miR-4293, hsa-miR-136-3p, hsa-miR-186-3p, hsa-miR-378a-3p, hsa-miR-4284, hsa-miR-92a-1-5p, hsa-miR-3118, hsa-miR-363-5p, hsa-miR-484, hsa-miR-135b-5p, hsa-miR-21-3p, hsa-miR-1200, hsa-miR-192-3p, hsa-miR-6088, hsa-miR-483-3p, hsa-miR-200c-3p, hsa-miR-548l, hsa-miR-143-3p, hsa-miR-433-3p, hsa-miR-892b, hsa-miR-744-3p, hsa-miR-200b-5p, hsa-miR-1248, hsa-miR-664a-3p,
hsa-miR-149-3p, hsa-miR-362-5p, hsa-miR-381-3p, hsa-miR-24-2-5p, hsa-miR-429, hsa-miR-1237-3p, hsa-miR-129-5p, hsa-miR-590-3p, hsa-miR-767-3p, hsa-miR-300, hsa-miR-431-5p, hsa-miR-4770, hsa-miR-500b-5p, hsa-miR-215-5p, hsa-miR-134-5p, hsa-miR-29a-3p, hsa-miR-138-2-3p, hsa-miR-34a-3p, hsa-miR-92b-3p, hsa-miR-9-5p, hsa-miR-4273, hsa-miR-3126-3p, hsa-miR-1178-3p, hsa-miR-367-3p, hsa-miR-596
